Organism: Homo sapiens
Source: Enrichr library Rare Diseases AutoRIF Gene Lists
Set type: genes associated with a disease
Resource: https://amp.pharm.mssm.edu/geneshot/

Genes (91):
- ALK (ALK receptor tyrosine kinase)
- HLA-DQB1 (major histocompatibility complex, class II, DQ beta 1)
- GCLM (glutamate-cysteine ligase modifier subunit)
- NAT2 (N-acetyltransferase 2)
- CPM (carboxypeptidase M)
- HLA-DPB1 (major histocompatibility complex, class II, DP beta 1)
- GSTO1 (glutathione S-transferase omega 1)
- CTRL (chymotrypsin like)
- CA2 (carbonic anhydrase 2)
- TLR2 (toll like receptor 2)
- CASP1 (caspase 1)
- BTNL2 (butyrophilin like 2)
- CD80 (CD80 molecule)
- CBL (Cbl proto-oncogene)
- RHO (rhodopsin)
- ARC (activity regulated cytoskeleton associated protein)
- CD4 (CD4 molecule)
- BCR (BCR activator of RhoGEF and GTPase)
- MEST (mesoderm specific transcript)
- HLA-DPA1 (major histocompatibility complex, class II, DP alpha 1)
- DR1 (down-regulator of transcription 1)
- JAK2 (Janus kinase 2)
- CCR5 (C-C motif chemokine receptor 5)
- C3 (complement C3)
- ACE (angiotensin I converting enzyme)
- UST (uronyl 2-sulfotransferase)
- HLA-DMA (major histocompatibility complex, class II, DM alpha)
- TNF (tumor necrosis factor)
- HMOX1 (heme oxygenase 1)
- MAL (mal, T cell differentiation protein (MAL blood group))
- ICAM1 (intercellular adhesion molecule 1)
- HLA-DRB3 (major histocompatibility complex, class II, DR beta 3)
- HLA-DRB5 (major histocompatibility complex, class II, DR beta 5)
- ANXA2 (annexin A2)
- POMC (proopiomelanocortin)
- KL (klotho)
- TNR (tenascin R)
- CDA (cytidine deaminase)
- GPX2 (glutathione peroxidase 2)
- TGFB1 (transforming growth factor beta 1)
- GCLC (glutamate-cysteine ligase catalytic subunit)
- TLR9 (toll like receptor 9)
- CD28 (CD28 molecule)
- IL9 (interleukin 9)
- CD40 (CD40 molecule)
- MARS1 (methionyl-tRNA synthetase 1)
- IDE (insulin degrading enzyme)
- MUC1 (mucin 1, cell surface associated)
- CD14 (CD14 molecule)
- OSCAR (osteoclast associated Ig-like receptor)
- CTSK (cathepsin K)
- GPX1 (glutathione peroxidase 1)
- HLA-DRB4 (major histocompatibility complex, class II, DR beta 4)
- IL10 (interleukin 10)
- CASP3 (caspase 3)
- NTS (neurotensin)
- ITCH (itchy E3 ubiquitin protein ligase)
- UCHL1 (ubiquitin C-terminal hydrolase L1)
- TG (thyroglobulin)
- FAS (Fas cell surface death receptor)
- HGS (hepatocyte growth factor-regulated tyrosine kinase substrate)
- NIN (ninein)
- TOX (thymocyte selection associated high mobility group box)
- CD86 (CD86 molecule)
- GBA1 (glucosylceramidase beta 1)
- EPCAM (epithelial cell adhesion molecule)
- TLR7 (toll like receptor 7)
- TLR4 (toll like receptor 4)
- CD44 (CD44 molecule (IN blood group))
- NGF (nerve growth factor)
- IL6 (interleukin 6)
- APCS (amyloid P component, serum)
- TUB (TUB bipartite transcription factor)
- CTLA4 (cytotoxic T-lymphocyte associated protein 4)
- PLXNA4 (plexin A4)
- GPX3 (glutathione peroxidase 3)
- HP (haptoglobin)
- GSTP1 (glutathione S-transferase pi 1)
- MIF (macrophage migration inhibitory factor)
- IL18 (interleukin 18)
- HLA-DMB (major histocompatibility complex, class II, DM beta)
- FOXP3 (forkhead box P3)
- FAH (fumarylacetoacetate hydrolase)
- APC (APC regulator of Wnt signaling pathway)
- CARS1 (cysteinyl-tRNA synthetase 1)
- FGF2 (fibroblast growth factor 2)
- MYD88 (MYD88 innate immune signal transduction adaptor)
- HLA-DRB1 (major histocompatibility complex, class II, DR beta 1)
- GSTM1 (glutathione S-transferase mu 1)
- PDCD1 (programmed cell death 1)
- IL2RA (interleukin 2 receptor subunit alpha)

Set: Berylliosis
